GO term: rixosome complex
Species: Sus scrofa
Database: Gene Ontology annotations
Description: A conserved RNA endonuclease complex required for spreading and epigenetic inheritance of heterochromatin. The rixosome contains six unique subunits: three structural subunits (Crb3, Rix1, and Ipi1) which form the core of the complex, and three catalytic subunits (the endonuclease Las1, the polynucleotide kinase Grc3, and the AAA-type ATPase Mdn1), which are involved in the processing of ribosomal RNA precursors. All subunits are essential for viability and are conserved from yeast to mammals, including humans.
Identifier: GO:0120330
Parent terms: is a endoribonuclease complex
Aspect: cellular component
Evidence codes: IBA biological aspect of ancestor; IEA electronic annotation

Genes annotated directly (1):
- WDR18 (WD repeat domain 18): part of, IBA; IEA

Genes annotated directly: part of, IEA (5):
LAS1L, SENP3, NOL9, PELP1, MDN1
